Organism: Caenorhabditis elegans
Source: WormCat

Genes (12):
car-1 gut-2 K07A1.15 lsm-1 lsm-3 lsm-4 lsm-5 lsm-6 lsm-7 lsm-8 M142.5 Y41E3.8

Category: mRNA functions: processing: LSM
